Tetraspanins (TSPAN)
Homo sapiens, HGNC gene groups

Tetraspanins, also called tetraspans or the transmembrane 4 superfamily (TM4SF), have four transmembrane domains, intracellular N- and C-termini and two extracellular domains, one short (called the small extracellular domain or loop, SED/SEL or EC1) and one longer, typically 100 amino acid residues (the large extracellular domain/loop, LED/LEL or EC2).

Identifier: HGNC group 768

Members (33):
- CD151 (CD151 molecule (Raph blood group))
- CD37 (CD37 molecule)
- CD53 (CD53 molecule)
- CD63 (CD63 molecule)
- CD81 (CD81 molecule)
- CD82 (CD82 molecule)
- CD9 (CD9 molecule)
- PRPH2 (peripherin 2)
- ROM1 (retinal outer segment membrane protein 1)
- TSPAN1 (tetraspanin 1)
- TSPAN10 (tetraspanin 10)
- TSPAN11 (tetraspanin 11)
- TSPAN12 (tetraspanin 12)
- TSPAN13 (tetraspanin 13)
- TSPAN14 (tetraspanin 14)
- TSPAN15 (tetraspanin 15)
- TSPAN16 (tetraspanin 16)
- TSPAN17 (tetraspanin 17)
- TSPAN18 (tetraspanin 18)
- TSPAN19 (tetraspanin 19)
- TSPAN2 (tetraspanin 2)
- TSPAN3 (tetraspanin 3)
- TSPAN31 (tetraspanin 31)
- TSPAN32 (tetraspanin 32)
- TSPAN33 (tetraspanin 33)
- TSPAN4 (tetraspanin 4)
- TSPAN5 (tetraspanin 5)
- TSPAN6 (tetraspanin 6)
- TSPAN7 (tetraspanin 7)
- TSPAN8 (tetraspanin 8)
- TSPAN9 (tetraspanin 9)
- UPK1A (uroplakin 1A)
- UPK1B (uroplakin 1B)
